GO term: store-operated calcium entry
Species: Canis lupus familiaris
Database: Gene Ontology annotations
Description: A calcium ion entry mechanism in the plasma membrane activated by the depletion of calcium ion from the internal calcium ion store in the endoplasmic reticulum.
Identifier: GO:0002115
Synonyms: capacitative calcium entry; SOCE; store-operated calcium import
Parent terms: is a calcium ion transport
Aspect: biological process
Evidence codes: IBA biological aspect of ancestor; IEA electronic annotation

Genes annotated directly: involved in, IBA; IEA (4):
- ORAI1 (ORAI calcium release-activated calcium modulator 1)
- ORAI2 (ORAI calcium release-activated calcium modulator 2)
- ORAI3 (ORAI calcium release-activated calcium modulator 3)
- STIM2 (stromal interaction molecule 2)

Genes annotated directly: involved in, IEA (4):
CRACR2A CRACR2B STIM1 STIMATE
